Disease: Supratentorial Neoplasms
Species: Homo sapiens
Database: Rat Genome Database disease ontology annotations
Description: Primary and metastatic (secondary) tumors of the brain located above the tentorium cerebelli, a fold of dura mater separating the CEREBELLUM and BRAIN STEM from the cerebral hemispheres and DIENCEPHALON (i.e., THALAMUS and HYPOTHALAMUS and related structures). In adults, primary neoplasms tend to arise in the supratentorial compartment, whereas in children they occur more frequently in the infratentorial space. Clinical manifestations vary with the location of the lesion, but SEIZURES; APHASIA; HEMIANOPSIA; hemiparesis; and sensory deficits are relatively common features. Metastatic supratentorial neoplasms are frequently multiple at the time of presentation.
Identifier: DOID:9006537
Synonyms: Benign Supratentorial Neoplasm; Benign Supratentorial Neoplasms; Malignant Supratentorial Neoplasm; Malignant Supratentorial Neoplasms; Primary Supratentorial Neoplasm; Primary Supratentorial Neoplasms
Parent terms: is a Brain Neoplasms
Child terms with annotated genes: supratentorial cancer (410); diencephalic neoplasm (38)
Further genes annotated only to more specific terms: 409
Evidence codes: EXP inferred from experiment

Genes annotated directly (1):
- PMS2 (PMS1 homolog 2, mismatch repair system component): EXP from CTD PMID:15077197
